Organism: Gallus gallus
Source: Gene Ontology annotations
Aspect: biological process
Evidence codes: IBA biological aspect of ancestor; IEA electronic annotation; ISS sequence or structural similarity

Genes annotated directly (4):
- MOV10 (Mov10 RISC complex RNA helicase): involved in, IEA; ISS
- TNRC6C (trinucleotide repeat containing 6C): involved in, IBA; IEA
- A0A8V0YHR3: involved in, IBA
- TNRC6A (trinucleotide repeat containing 6A): involved in, IBA; IEA

Genes annotated directly: involved in, IEA (175):
MIR30D, MIR367, MIR122-1, MIR7-3, MIR551B, MIR215, MIR499A, MIR133C, MIR193A, MIR1662, LOC100859691, MIR9-2, MIRLET7E, MIR122-2, MIR133A2, MIR194-1, MIR383, MIR449D, MIR181A1, MIR125B2, MIR144, MIR133B, MIR103A2, MIR9-4, LOC121106732,
MIR16C, MIR190B, MIR18A, MIR124-3, LOC107053412, MIR30C1, MIR456, MIR9-1, MIR29A, MIR15B, MIR129-1, MIR20A, MIR146C-1, MIRLET7A3, MIR146B, MIR125B-1, MIR458B, MIR363, MIR33-2, MIR193B, MIR30B, MIR199B1, MIR155HG, MIR135A2, MIR205,
MIR217, MIR147-1, MIR7-2, MIR30E, MIR30A, MIR216B, MIR203B, MIR31, MIR23B, MIR92A1, MIR132A, MIR451B, MIR218-1, MIRLET7A2, MIR18B, MIR137, MIR26A-2, MIR145, MIR124-2, MIR338, MIR101-2, MIR10B, MIR19B1, MIR190A, CNOT1,
MIR140, MIR210A, MIR302A, MIR7B, MIR7-1, EIF6, MIR216A, MIR92-2, MIR196B, MIR16-2, MIR15C, MIR155, MIR15A, MIR129-2, MIR107, MIR1306, MIR205B, MIR183, MIR219A1, MIR490, MIR214, MIR106A, MIRLET7F2, MIR24-2, MIR458,
MIRLET7F1, MIR148A, MIRLET7B, MIR1B, MIR219, MIR216C, MIR449B, MIR212, MIR30C2, MIR182, MIR17, MIR141, MIR29B1, LOC121113423, LOC121107625, MIR454, MIR184, MIR9-3, MIR196A2, MIR1-1, MIRLET7A1, MIR19A, MIR10C, MIR146A, MIR32,
MIR460A, MIR302C, LOC107052837, MIRLET7G, MIR16-1, MIR206, MIRLET7I, MIR103A1, MIR96, MIR181A2, MIR20B, MIR142, MIR101-1, MIR1-2, MIR455, MIRLET7C, MIR29C, MIR302B, MIR10A, MIR138-1, MIR489, MIR143, MIR200B, MIR133A1, MIRLET7D,
MIR302D, MIR187, MIR135A1, MIR135A-3, MIR218-2, MIR34A, MIR425, MIR375, MIR130A, MIR99A, MIR124A, MIR460B, MIR449A, MIR100, MIR1803, MIR138-2, MIR199A2, MIR203A, MIR196A1, MIR34B, MIR1388A, MIR26A1, MIR33A, MIR19B-2, MIR29B2

Complexes and other annotated entities (192):
- Gga-Let-7-P1c_pre stem-loop: involved in, IEA
- Gga-Let-7-P1d_pre stem-loop: involved in, IEA
- Gga-Let-7-P2a1_pre stem-loop: involved in, IEA
- Gga-Let-7-P2a2_pre stem-loop: involved in, IEA
- Gga-Let-7-P2a4_pre stem-loop: involved in, IEA
- Gga-Let-7-P2b1_pre stem-loop: involved in, IEA
- Gga-Let-7-P2b2_pre stem-loop: involved in, IEA
- Gga-Let-7-P2b4_pre stem-loop: involved in, IEA
- Gga-Let-7-P2c1_pre stem-loop: involved in, IEA
- Gga-Let-7-P2c2_pre stem-loop: involved in, IEA
- Gga-Let-7-P2c3_pre stem-loop: involved in, IEA
- Gga-Mir-1-P1_pre stem-loop: involved in, IEA
- Gga-Mir-1-P2_pre stem-loop: involved in, IEA
- Gga-Mir-1-P3_pre stem-loop: involved in, IEA
- Gga-Mir-1-P4_pre stem-loop: involved in, IEA
- Gga-Mir-10-P1b-v1_pre stem-loop: involved in, IEA
- Gga-Mir-10-P1b-v2_pre stem-loop: involved in, IEA
- Gga-Mir-10-P1c-v1_pre stem-loop: involved in, IEA
- Gga-Mir-10-P1c-v2_pre stem-loop: involved in, IEA
- Gga-Mir-10-P2c_pre stem-loop: involved in, IEA
- Gga-Mir-101-P1-v1_pre stem-loop: involved in, IEA
- Gga-Mir-101-P1-v2_pre stem-loop: involved in, IEA
- Gga-Mir-101-P2-v1_pre stem-loop: involved in, IEA
- Gga-Mir-101-P2-v2_pre stem-loop: involved in, IEA
- Gga-Mir-103-P1_pre stem-loop: involved in, IEA
- Gga-Mir-103-P2_pre stem-loop: involved in, IEA
- Gga-Mir-103-P4_pre stem-loop: involved in, IEA
- Gga-Mir-122-P1_pre stem-loop: involved in, IEA
- Gga-Mir-124-P1-v1_pre stem-loop: involved in, IEA
- Gga-Mir-124-P1-v2_pre stem-loop: involved in, IEA
- Gga-Mir-124-P2-v1_pre stem-loop: involved in, IEA
- Gga-Mir-124-P2-v2_pre stem-loop: involved in, IEA
- Gga-Mir-124-P3-v1_pre stem-loop: involved in, IEA
- Gga-Mir-124-P3-v2_pre stem-loop: involved in, IEA
- Gga-Mir-124-P4-v1_pre stem-loop: involved in, IEA
- Gga-Mir-124-P4-v2_pre stem-loop: involved in, IEA
- Gga-Mir-129-P1_pre stem-loop: involved in, IEA
- Gga-Mir-130-P3a_pre stem-loop: involved in, IEA
- Gga-Mir-1306_pre stem-loop: involved in, IEA
- Gga-Mir-133-P1-v2_pre stem-loop: involved in, IEA
- Gga-Mir-133-P2-v1_pre stem-loop: involved in, IEA
- Gga-Mir-133-P3-v2_pre stem-loop: involved in, IEA
- Gga-Mir-133-P4-v2_pre stem-loop: involved in, IEA
- Gga-Mir-135-P1_pre stem-loop: involved in, IEA
- Gga-Mir-135-P2_pre stem-loop: involved in, IEA
- Gga-Mir-135-P4_pre stem-loop: involved in, IEA
- Gga-Mir-137-P1-v1_pre stem-loop: involved in, IEA
- Gga-Mir-137-P1-v2_pre stem-loop: involved in, IEA
- Gga-Mir-138-P1_pre stem-loop: involved in, IEA
- Gga-Mir-138-P2_pre stem-loop: involved in, IEA
- Gga-Mir-1388_pre stem-loop: involved in, IEA
- Gga-Mir-142-P2-v3_pre stem-loop: involved in, IEA
- Gga-Mir-142-P2-v4_pre stem-loop: involved in, IEA
- Gga-Mir-143_pre stem-loop: involved in, IEA
- Gga-Mir-144_pre stem-loop: involved in, IEA
- Gga-Mir-145_pre stem-loop: involved in, IEA
- Gga-Mir-146-P4_pre stem-loop: involved in, IEA
- Gga-Mir-147_pre stem-loop: involved in, IEA
- Gga-Mir-148-P1_pre stem-loop: involved in, IEA
- Gga-Mir-15-P1b_pre stem-loop: involved in, IEA
- Gga-Mir-15-P2a_pre stem-loop: involved in, IEA
- Gga-Mir-15-P2b_pre stem-loop: involved in, IEA
- Gga-Mir-155_pre stem-loop: involved in, IEA
- Gga-Mir-17-P1a_pre stem-loop: involved in, IEA
- Gga-Mir-17-P1c_pre stem-loop: involved in, IEA
- Gga-Mir-17-P2a_pre stem-loop: involved in, IEA
- Gga-Mir-17-P2c_pre stem-loop: involved in, IEA
- Gga-Mir-17-P4a_pre stem-loop: involved in, IEA
- Gga-Mir-17-P4c_pre stem-loop: involved in, IEA
- Gga-Mir-181-P1a_pre stem-loop: involved in, IEA
- Gga-Mir-181-P1b_pre stem-loop: involved in, IEA
- Gga-Mir-184_pre stem-loop: involved in, IEA
- Gga-Mir-187_pre stem-loop: involved in, IEA
- Gga-Mir-19-P1a_pre stem-loop: involved in, IEA
- Gga-Mir-19-P2a_pre stem-loop: involved in, IEA
- Gga-Mir-19-P2c_pre stem-loop: involved in, IEA
- Gga-Mir-193-P1a_pre stem-loop: involved in, IEA
- Gga-Mir-193-P1b_pre stem-loop: involved in, IEA
- Gga-Mir-194-P2_pre stem-loop: involved in, IEA
- Gga-Mir-199-P1-v2_pre stem-loop: involved in, IEA
- Gga-Mir-199-P2-v3_pre stem-loop: involved in, IEA
- Gga-Mir-203-v1_pre stem-loop: involved in, IEA
- Gga-Mir-205-P2_pre stem-loop: involved in, IEA
- Gga-Mir-205-P4_pre stem-loop: involved in, IEA
- Gga-Mir-210_pre stem-loop: involved in, IEA
- Gga-Mir-214-v1_pre stem-loop: involved in, IEA
- Gga-Mir-217-v2_pre stem-loop: involved in, IEA
- Gga-Mir-218-P2_pre stem-loop: involved in, IEA
- Gga-Mir-218-P4_pre stem-loop: involved in, IEA
- Gga-Mir-219-P2_pre stem-loop: involved in, IEA
- Gga-Mir-23-P2_pre stem-loop: involved in, IEA
- Gga-Mir-24-P2_pre stem-loop: involved in, IEA
- Gga-Mir-24-P3_pre stem-loop: involved in, IEA
- Gga-Mir-26-P1_pre stem-loop: involved in, IEA
- Gga-Mir-29-P1b-v1_pre stem-loop: involved in, IEA
- Gga-Mir-29-P1b-v2_pre stem-loop: involved in, IEA
- Gga-Mir-29-P1d-v1_pre stem-loop: involved in, IEA
- Gga-Mir-29-P1d-v2_pre stem-loop: involved in, IEA
- Gga-Mir-29-P2b_pre stem-loop: involved in, IEA
- Gga-Mir-29-P2d_pre stem-loop: involved in, IEA
- Gga-Mir-30-P1a_pre stem-loop: involved in, IEA
- Gga-Mir-30-P1b_pre stem-loop: involved in, IEA
- Gga-Mir-30-P1d_pre stem-loop: involved in, IEA
- Gga-Mir-30-P2a_pre stem-loop: involved in, IEA
- Gga-Mir-30-P2b_pre stem-loop: involved in, IEA
- Gga-Mir-30-P2d_pre stem-loop: involved in, IEA
- Gga-Mir-32_pre stem-loop: involved in, IEA
- Gga-Mir-33-P3_pre stem-loop: involved in, IEA
- Gga-Mir-338-P2_pre stem-loop: involved in, IEA
- Gga-Mir-34-P1_pre stem-loop: involved in, IEA
- Gga-Mir-375_pre stem-loop: involved in, IEA
- Gga-Mir-383-v1_pre stem-loop: involved in, IEA
- Gga-Mir-383-v2_pre stem-loop: involved in, IEA
- Gga-Mir-430-P1_pre stem-loop: involved in, IEA
- Gga-Mir-430-P2_pre stem-loop: involved in, IEA
- Gga-Mir-430-P4_pre stem-loop: involved in, IEA
- Gga-Mir-451_pre stem-loop: involved in, IEA
- Gga-Mir-455-v1_pre stem-loop: involved in, IEA
- Gga-Mir-455-v2_pre stem-loop: involved in, IEA
- Gga-Mir-456_pre stem-loop: involved in, IEA
- Gga-Mir-458-as_pre stem-loop: involved in, IEA
- Gga-Mir-458_pre stem-loop: involved in, IEA
- Gga-Mir-460-P1_pre stem-loop: involved in, IEA
- Gga-Mir-460-P2_pre stem-loop: involved in, IEA
- Gga-Mir-489-v1_pre stem-loop: involved in, IEA
- Gga-Mir-489-v2_pre stem-loop: involved in, IEA
- Gga-Mir-499_pre stem-loop: involved in, IEA
- Gga-Mir-551-P2_pre stem-loop: involved in, IEA
- Gga-Mir-8-P1a_pre stem-loop: involved in, IEA
- Gga-Mir-8-P2a_pre stem-loop: involved in, IEA
- Gga-Mir-9-P1_pre stem-loop: involved in, IEA
- Gga-Mir-9-P2_pre stem-loop: involved in, IEA
- Gga-Mir-9-P3_pre stem-loop: involved in, IEA
- Gga-Mir-9-P4_pre stem-loop: involved in, IEA
- Gga-Mir-92-P1a_pre stem-loop: involved in, IEA
- Gga-Mir-92-P1c_pre stem-loop: involved in, IEA
- Gga-Mir-92-P2a_pre stem-loop: involved in, IEA
- Gga-Mir-96-P2_pre stem-loop: involved in, IEA
- Gga-Mir-96-P3-v1_pre stem-loop: involved in, IEA
- lncRNA (ENSGALG00010002585.1): involved in, IEA
- lncRNA (ENSGALG00010004476.1): involved in, IEA
- lncRNA (ENSGALG00010004955.1): involved in, IEA
- lncRNA (ENSGALG00010008935.1): involved in, IEA
- lncRNA (ENSGALG00010011731.1): involved in, IEA
- lncRNA (ENSGALG00010011767.1): involved in, IEA
- lncRNA (ENSGALG00010012603.1): involved in, IEA
- lncRNA (ENSGALG00010012701.1): involved in, IEA
- lncRNA (ENSGALG00010013804.1): involved in, IEA
- lncRNA (ENSGALG00010014187.1): involved in, IEA
- lncRNA (ENSGALG00010019496.1): involved in, IEA
- lncRNA (ENSGALG00010020471.1): involved in, IEA
- lncRNA (ENSGALG00010021820.1): involved in, IEA
- lncRNA (ENSGALG00010022785.1): involved in, IEA
- lncRNA (ENSGALG00010022790.1): involved in, IEA
- lncRNA (ENSGALG00010024248.1): involved in, IEA
- lncRNA (ENSGALG00010025332.1): involved in, IEA
- lncRNA (ENSGALG00010025335.1): involved in, IEA
- lncRNA (ENSGALG00010025352.1): involved in, IEA
- lncRNA (ENSGALG00010025833.1): involved in, IEA
- lncRNA (ENSGALG00010025843.1): involved in, IEA
- lncRNA (ENSGALG00010026343.1): involved in, IEA
- lncRNA (ENSGALG00010026627.1): involved in, IEA
- lncRNA (ENSGALG00010026824.1): involved in, IEA
- lncRNA (ENSGALG00010027833.1): involved in, IEA
- lncRNA (ENSGALG00010028277.1): involved in, IEA
- lncRNA (ENSGALG00010028682.1): involved in, IEA
- lncRNA (ENSGALG00010028834.1): involved in, IEA
- lncRNA (ENSGALG00010029058.1): involved in, IEA
- lncRNA (ENSGALG00010029059.1): involved in, IEA
- microRNA 1620 (MIR1620): involved in, IEA
- microRNA 3529 (MIR3529): involved in, IEA
- microRNA gga-mir-122b precursor (gga-mir-122b-1, gga-mir-122b-2): involved in, IEA
- microRNA gga-mir-124c precursor: involved in, IEA
- microRNA gga-mir-132b precursor: involved in, IEA
- microRNA gga-mir-132c precursor: involved in, IEA
- microRNA gga-mir-1388b precursor: involved in, IEA
- microRNA gga-mir-1620 precursor: involved in, IEA
- microRNA gga-mir-184b precursor: involved in, IEA
- microRNA gga-mir-205c precursor: involved in, IEA
- microRNA gga-mir-210b precursor: involved in, IEA
- microRNA gga-mir-214b precursor: involved in, IEA
- microRNA gga-mir-3529 precursor: involved in, IEA
- microRNA gga-mir-9b precursor (gga-mir-9b-1): involved in, IEA
- microRNA gga-mir-9b precursor (gga-mir-9b-2): involved in, IEA
- microRNA mir-1388b (MIR1388B): involved in, IEA
- miRNA (ENSGALG00010007507.1): involved in, IEA
- non-coding RNA: involved in, IEA
- pre-gga-mir-24*a: involved in, IEA
- pre-gga-mir-24*b: involved in, IEA
- pre-gga-mir-24*c: involved in, IEA
- pre-gga-mir-24*e: involved in, IEA
- pre-gga-mir-24*f: involved in, IEA

Further genes annotated to more specific terms (12):
AGO1, AGO2, AGO3, AGO4, CNOT7, CNOT8, DDX6, EIF4G1, LIMD1, TRIM71, WTIP, XPO5

GO term: miRNA-mediated post-transcriptional gene silencing
A post-transcriptional gene silencing pathway in which regulatory microRNAs (miRNAs) elicit silencing of specific target genes. miRNAs are endogenous 21-24 nucleotide small RNAs processed from stem-loop RNA precursors (pre-miRNAs). Once incorporated into a RNA-induced silencing complex (RISC), miRNAs can downregulate protein production by either of two posttranscriptional mechanisms: endonucleolytic cleavage of the RNA (often mRNA) or mRNA translational repression, usually accompanied by poly-A tail shortening and subsequent degradation of the mRNA. miRNAs are present in all the animals and in plants, whereas siRNAs are present in lower animals and in plants.
Identifier: GO:0035195
Synonyms: gene silencing by microRNA; gene silencing by miRNA; microRNA-mediated gene silencing
Parent terms: is a regulatory ncRNA-mediated post-transcriptional gene silencing
Child terms with annotated genes: miRNA-mediated gene silencing by inhibition of translation (11); miRNA-mediated gene silencing by mRNA destabilization (5); pre-miRNA export from nucleus (1)
